microRNA set: cell communication by electrical coupling involved in cardiac conduction (GO:0086064)
Species: Homo sapiens
Database: miEAA, GO Annotations indirect mature

microRNAs (192):
hsa-let-7b-5p hsa-let-7c-5p hsa-miR-1-3p hsa-miR-100-5p hsa-miR-103a-3p hsa-miR-10a-5p hsa-miR-122-5p hsa-miR-1250-5p hsa-miR-1262 hsa-miR-1281 hsa-miR-1298-5p hsa-miR-1305 hsa-miR-130a-3p hsa-miR-133a-3p hsa-miR-1343-5p hsa-miR-146a-3p hsa-miR-155-3p hsa-miR-17-5p hsa-miR-181a-2-3p hsa-miR-1825 hsa-miR-185-3p hsa-miR-185-5p hsa-miR-186-5p hsa-miR-18a-5p hsa-miR-190a-3p
hsa-miR-1911-3p hsa-miR-192-5p hsa-miR-193b-3p hsa-miR-196a-5p hsa-miR-196b-5p hsa-miR-197-3p hsa-miR-199a-5p hsa-miR-199b-5p hsa-miR-200a-3p hsa-miR-204-5p hsa-miR-206 hsa-miR-208a-3p hsa-miR-208b-3p hsa-miR-20a-5p hsa-miR-211-5p hsa-miR-2110 hsa-miR-218-5p hsa-miR-22-3p hsa-miR-221-3p hsa-miR-222-3p hsa-miR-23a-3p hsa-miR-23a-5p hsa-miR-23b-3p hsa-miR-24-3p hsa-miR-25-3p
hsa-miR-26a-5p hsa-miR-26b-5p hsa-miR-29a-3p hsa-miR-30d-5p hsa-miR-3124-3p hsa-miR-3135a hsa-miR-3147 hsa-miR-3148 hsa-miR-3150a-3p hsa-miR-3150b-3p hsa-miR-3155a hsa-miR-3155b hsa-miR-3160-5p hsa-miR-3161 hsa-miR-3175 hsa-miR-3187-3p hsa-miR-320a-3p hsa-miR-329-3p hsa-miR-331-3p hsa-miR-335-5p hsa-miR-340-5p hsa-miR-342-3p hsa-miR-34a-5p hsa-miR-3606-3p hsa-miR-362-3p
hsa-miR-3622a-5p hsa-miR-3652 hsa-miR-365a-3p hsa-miR-3685 hsa-miR-375-3p hsa-miR-381-3p hsa-miR-384 hsa-miR-3924 hsa-miR-3938 hsa-miR-3978 hsa-miR-410-3p hsa-miR-411-5p hsa-miR-4266 hsa-miR-4270 hsa-miR-4282 hsa-miR-4283 hsa-miR-4286 hsa-miR-4300 hsa-miR-4423-3p hsa-miR-4425 hsa-miR-4430 hsa-miR-4435 hsa-miR-4441 hsa-miR-4487 hsa-miR-4489
hsa-miR-4492 hsa-miR-4498 hsa-miR-4505 hsa-miR-450a-2-3p hsa-miR-4524a-3p hsa-miR-4524b-3p hsa-miR-4668-3p hsa-miR-4683 hsa-miR-4699-3p hsa-miR-4701-3p hsa-miR-4701-5p hsa-miR-4714-3p hsa-miR-4716-5p hsa-miR-4731-5p hsa-miR-4746-3p hsa-miR-4755-3p hsa-miR-4755-5p hsa-miR-4766-5p hsa-miR-4768-5p hsa-miR-4775 hsa-miR-4778-3p hsa-miR-4780 hsa-miR-4781-3p hsa-miR-4784 hsa-miR-484
hsa-miR-494-3p hsa-miR-5001-5p hsa-miR-5003-5p hsa-miR-5006-3p hsa-miR-500a-5p hsa-miR-501-5p hsa-miR-5011-5p hsa-miR-507 hsa-miR-512-3p hsa-miR-513a-3p hsa-miR-513c-3p hsa-miR-548s hsa-miR-557 hsa-miR-5582-5p hsa-miR-5589-5p hsa-miR-5591-5p hsa-miR-5693 hsa-miR-5787 hsa-miR-588 hsa-miR-590-3p hsa-miR-595 hsa-miR-599 hsa-miR-6124 hsa-miR-623 hsa-miR-636
hsa-miR-648 hsa-miR-651-5p hsa-miR-6726-5p hsa-miR-6736-5p hsa-miR-6753-5p hsa-miR-6754-5p hsa-miR-6760-5p hsa-miR-6763-5p hsa-miR-6776-5p hsa-miR-6778-5p hsa-miR-6780b-3p hsa-miR-6791-5p hsa-miR-6795-3p hsa-miR-6810-5p hsa-miR-6817-3p hsa-miR-6822-3p hsa-miR-6823-5p hsa-miR-6825-5p hsa-miR-6826-3p hsa-miR-6832-5p hsa-miR-6833-3p hsa-miR-6842-3p hsa-miR-6845-3p hsa-miR-6847-5p hsa-miR-6857-5p
hsa-miR-6873-3p hsa-miR-6875-3p hsa-miR-6888-5p hsa-miR-7106-5p hsa-miR-7110-3p hsa-miR-744-5p hsa-miR-760 hsa-miR-762 hsa-miR-8057 hsa-miR-8485 hsa-miR-889-5p hsa-miR-920 hsa-miR-92a-3p hsa-miR-93-3p hsa-miR-939-5p hsa-miR-942-5p hsa-miR-99a-5p
